S-adenosylmethionine catabolic process
Drosophila melanogaster, Gene Ontology annotations

The chemical reactions and pathways resulting in the breakdown of S-adenosylmethionine, S-(5'-adenosyl)-L-methionine, an important intermediate in one-carbon metabolism.

Identifier: GO:0050843
Synonyms: S-adenosyl methionine catabolic process; S-adenosyl methionine catabolism; S-adenosylmethionine breakdown; S-adenosylmethionine catabolism; S-adenosylmethionine degradation; SAM catabolic process
Parent terms: is a sulfur compound catabolic process; is a S-adenosylmethionine metabolic process
Aspect: biological process
Evidence codes: IMP mutant phenotype

Genes annotated directly (1):
- Gnmt (Glycine N-methyltransferase): involved in, IMP PMID:26383889
